Disease: Uterine tumor resembling ovarian sex cord tumor
Species: Homo sapiens
Database: DisGeNET, all sources
UMLS: C3839747
Class: Neoplastic Process

Score below 0.1, mostly text-mined (6):
- FOXL2 (forkhead box L2)
- CTNNB1 (catenin beta 1)
- NCOA1 (nuclear receptor coactivator 1)
- GREB1 (growth regulating estrogen receptor binding 1)
- NCOA2 (nuclear receptor coactivator 2)
- DICER1 (dicer 1, ribonuclease III)
